cellular ketone metabolic process (GO:0042180)
Mus musculus, miEAA, GO Annotations indirect mature

microRNAs (1):
mmu-miR-122-5p
